Organism: Homo sapiens
Source: ChEA3 tissue library, retina
Content: genes co-expressed with the factor in samples of this tissue

Co-expressed genes (299):
CAPN7, JMY, PNPLA8, IKZF5, CNOT7, ZNF721, ZHX1, AFTPH, TSLIG2, LCA5, MIER3, PJA2, TRAPPC13, ZBTB6, PPIG, METTL14, MATCAP2, ARB2A, CDKN2AIP, AZIN1, GPBP1, CILK1, RBAK, GKAP1, RSBN1,
ZMYM5, EPB41L5, BMI1, SERINC1, RAB11FIP2, CCDC181, ZNF25, PPM1A, SCARB2, UBXN4, LZIC, MACO1, PTAR1, RP11-213G2.3, ZNF654, ZBTB18, ZNF197, RBM18, SRPK2, SREK1IP1, RAB28, TMF1, MICU3, ZNF518B, CLCN3,
ARL6, MAP4K3, KBTBD3, FAM8A1, ZNF510, RLF, SCRN3, ZDBF2, PDIK1L, YTHDC1, CTR9, FGFR1OP2, SMARCA5, IFT88, RNF11, KDM5B, RHOT1, IPMK, SEC62, HELQ, SENP6, ZRANB1, ZFP37, RP11-724O16.1, THAP9,
RALGPS2, PPP4R3B, CDC40, ZNF204P, AASDH, CWC22, SLU7, KAT2B, SLC30A9, BTBD8, PRKACB, ZNF879, UFL1, LATS1, NRIP1, RSBN1L, CDADC1, RYBP, RANBP6, TRIM23, LZTFL1, CADM1, ZBED8L, FBXO3, MATR3,
PHF3, BTAF1, NLK, PIK3R1, ZNF502, TXNDC16, ANKRD46, PIK3CA, ZNF12, PPM1L, NEK4, C9orf72, CERKL, AGGF1, PSIP1, PGGT1B, CETN3, VPS36, MTMR9, PIKFYVE, ZNF326, COG3, ARMC8, KLHL28, HSF2,
USP47, SP4, USPL1, FAM184A, ZCCHC10, AUH, LAMTOR3, CLDN12, GXYLT1P6, FBXL5, ZFP1, ZBTB44, WAC, RMND5A, PRKRA, CNOT6L, IFT74, CRBN, BCLAF1, UBL3, ARID4B, PTPN13, HCFC2, CDC37L1, ZNF34,
SEC24B, AFF4, SAMTOR, CEP70, ORMDL1, CCDC126, EIF4A2, MARCHF1, CEP85L, SMIM13, ANKRD49, ZDHHC17, FZD3, PDC, PCNP, ZNF10, MFSD8, ZNF214, RAD17, RCBTB1, KCTD6, CADM2, CEP290, GNPDA2, TTLL7,
REPS1, DYRK2, UBE2W, FAM161A, ANKRD13C, FYTTD1, SAXO6, ACVR2A, UBA5, ATP2B1, GIN1, RUFY3, USP12, TOP2B, VAMP4, TARS3, KIAA0232, FSD1L, TAPT1, KMT5B, LARP1B, TAF7, PCMTD1, KDM3A, UBE2V2,
IFT57, GPR62, PPIL4, ZNF569, OSGEPL1, CRY1, MINDY2, TADA1, CUL3, ID4, ZNF189, SSX2IP, PURB, EPM2A, CLASP2, RCHY1, BIVM-ERCC5, BBIP1, FBXW11, KIF2A, CCNG2, STAM2, TRIM9, PDCL, OGA,
KLHL24, B3GAT2, SETDB2, PEX1, ZNF24, UBA3, KIF3A, RAB30, PPP4R2, EML1, DENND5B, SIRT1, DOP1A, CEP44, TTC32, ZNF148, GOLGB1, PCM1, ARL14EP, IMPG2, ZNF30, PRKAB2, TMEM244, RCOR3, SLC25A46,
TNPO1, CUTC, ZNF518A, ODR4, AKAP9, ARID4A, PCMTD2, CCDC191, EPHA3, AGO4, AKT3, CWF19L2, CH17-472G23.4, CAB39L, STXBP3, RBM27, SNHG33, LIG4, EPC2, UBR3, MREG, KLHDC1, SESN1, CASD1, DCLRE1A,
MAP9, KPNA1, KMT2E, PRIMPOL, LMBRD2, UTP23, C4orf33, TTC21B, PMS1, NKIRAS1, RASGRF2, GTF2I, ZMYND11, REV1, H3-3B, ZBTB41, RICTOR, RB1CC1, WASF3, FSTL5, TNKS2, GPM6A, MRPL50, CARF

Transcription factor: NR1D2 (nuclear receptor subfamily 1 group D member 2)
